# EMX2 (empty spiracles homeobox 2)

Organism: Homo sapiens
Source: ChEA3 tissue library, innate immunity
Content: genes co-expressed with the factor in samples of this tissue

Co-expressed genes (300):
PPM1N, CHST5, MTHFD2P1, RP11-43P5.1, GPR85, KLLN, LMO3, CD47, BCDIN3D, RP11-113I24.1, PGBD4, SCUBE1, PCNX2, EMP2, PDGFA, TRIM72, BTBD9, PPIAL4G, HNRNPA1P54, RP11-93O17.2, SYT14, MROH7, HLA-V, RP11-814E24.1, TMEM144,
TCF21, SAG, EFR3B, CDIN1, CTD-2062F14.2, MECOM, AC073065.3, CDC27P1, PGM5P2, SLC4A5, MYLK3, ANXA8L1, HOXB13, SCN2B, VWDE, UBTFL11, EXPH5, PDE10A, RP4-775C13.3, AC156455.2, GCM1, TMPRSS4, MYOG, FAM107A, REXO1L1P,
ZNF280B, GALNT9, OR4G1P, H4C15, ZNF66, CHST12, KCNJ6, MC2R, GJD2, KLHL34, NAV3, SENP5, ALG14, OR9Q1, RP11-344L13.1, GOLGA6L2, CFAP74, MSX1, COL8A1, IRAK1BP1, PCDHA5, GDPGP1, KSR2, DCD, CPSF1P1,
CYP3A5, RP11-229P13.2, FAM120C, AC018696.1, CDH19, RP11-24B13.2, RIC8B, DEPDC4, GEMIN6, GAGE2A, ZNF527, SCRG1, SRRM4, FLRT2, AC006509.7, GOLGA6L6, SPINK9, NHERF2, MAB21L3, AC073551.1, MCF2L2, NPFFR1, GSTO2, MGAT4C, ZNF26,
KLHL30, RPS6KA5, RP5-994D16.11, RPL23AP86, SRGAP1, HMGN1P14, SIX3, PIPSL, NEK5, RP11-953B20.2, RP11-578F21.4, AC008914.1, SPP2, CDKL1, KDELR1, KRT15, MS4A2, CPEB1, CRPPA, ZBTB8B, GPLD1, RAD54L2, RP11-324H7.1, SCYL3, NAALADL2,
EYA1, PLAG1, CHST6, DEFB105A, IGSF9, SLC15A1, OSBPL6, KRT26, PCDHB1, RASEF, AC004386.4, RP11-484L7.1, CEP41, TTC19, FUT2, ASB3, TMEM220, NMD3, PLA2R1, SKINT1L, RP11-350O14.18, RP11-473P24.2, AC008132.13, OTOL1, CMB9-22P13.1,
UBXN6, PIGR, ZC3H8, OR7C2, COL28A1, TOGARAM2, NEUROD1, MINAR2, ARID5B, RPGRIP1, FOLH1, SLC9A4, GCNT3, FRK, ETFBKMT, DNAI4, GRAMD4P3, PRKAR2A, ERCC4, METTL21A, CLDN4, POTEC, ABCC9, MTND2P7, CA5A,
RP11-492I2.1, RIMS2, Z97634.3, NRN1, LETM1, RPS3AP46, ZNF835, DPP6, ZNF688, U2AF1L4, FAM197Y8, ZBTB25, EEF1A1P31, CLDN11, SLC35G5, OR6C3, KLRD1, TBC1D8B, SPATA17, PIWIL3, ADAMTSL3, SLC24A2, RHD, CIBAR1P2, ANKS1B,
RNASEH2B, SULT1B1, CCBE1, RP11-307A17.2, ZNF442, CFAP69, OLA1P2, MRPS23, L2HGDH, GAGE13, OR51N1P, ADAM32, AC008565.1, RNF152, TIMM50, HTN1, CDY1B, ARHGEF26, GYG2P1, GOLGA6L22, KRT18P13, MRPS16P3, AL023875.1, DLGAP2, RP11-111M22.2,
RP11-38O23.4, ATAD3C, GABBR2, RP11-356I18.1, CTD-3051L14.13, LRRC74BNL, PRRT2, PTPN14, PLD5, HEPACAM, SLC30A7, DIP2C-AS1, ZNHIT1, AC073055.2, VSIG10, PNPT1P2, ABO, KCNE4, RARRES2P9, RP5-928E24.4, RP11-323C15.1, LRRC39, MYO15A, SHISA2, TMTC3,
CTB-95D12.1, ZNF462, ZNF268, NOS1, FBXL18, WFDC1, EFCAB11, ZNF829, TMEM212, WDR31, RP11-354K4.1, TTLL5, MARVELD3, ZSWIM1, GSDMB, SHH, SLC35A3, SLC3A1, ACSBG1, LYPD5, RP11-60C6.6, OR51C1, WTIP, GRM6, GRM2,
CTC-431G16.3, GUSBP3, FAM221A, SLC13A5, RP11-707M1.1, C4orf36, EFCAB12, CCDC122, ZNF891, CFAP92, MTCO1P1, CNDP1, NAP1L6P, SPATA31A7, FGF13, MANSC1, DPPA4, AGXT2, AP002962.1, FAM228B, ZNF546, FBXO15, TNR, PKD1L2, ERBB3
